Organism: Homo sapiens
Source: Enrichr library GO Biological Process 2026
Set type: genes annotated to a Gene Ontology biological process
Resource: http://www.geneontology.org/

Genes (29):
GNPDA2, PPM1K, MCCC1, BCKDHB, BCAT2, ACOT8, ACOT4, IVD, PON3, RENBP, NPL, BCKDK, ALDH6A1, GNPDA1, MPST, FMO1, SLC25A44, NAGK, DLD, MCCC2, HIBCH, DBT, ECHS1, AMDHD2, BCKDHA,
PON2, TST, TXN2, PON1

Set: Carboxylic Acid Catabolic Process (GO:0046395)
